# deoxyinosine catabolic process

Organism: Sus scrofa
Source: Gene Ontology annotations
Aspect: biological process
Evidence codes: IEA electronic annotation

The chemical reactions and pathways resulting in the breakdown of deoxyinosine, hypoxanthine deoxyriboside.

Genes annotated directly (2):
- URAD (ureidoimidazoline (2-oxo-4-hydroxy-4-carboxy-5-) decarboxylase): involved in, IEA
- XDH (xanthine dehydrogenase): involved in, IEA

Identifier: GO:0006149
Synonyms: deoxyinosine breakdown; deoxyinosine catabolism; deoxyinosine degradation
Parent terms: is a deoxyinosine metabolic process; is a 2'-deoxyribonucleoside catabolic process; is a purine deoxyribonucleoside catabolic process
